# secretory granule organization (GO:0033363)

Organism: Homo sapiens
Source: miEAA, GO Annotations indirect mature

microRNAs (12):
- hsa-miR-4761-5p
- hsa-miR-3116
- hsa-miR-181b-5p
- hsa-miR-6514-3p
- hsa-miR-661
- hsa-miR-181d-5p
- hsa-miR-181c-5p
- hsa-miR-6894-3p
- hsa-miR-26b-5p
- hsa-miR-7978
- hsa-miR-181a-5p
- hsa-miR-4317
